GO term: endonucleolytic cleavage to generate mature 3'-end of SSU-rRNA from (SSU-rRNA, 5.8S rRNA, LSU-rRNA)
Species: Mus musculus
Database: Gene Ontology annotations
Description: Endonucleolytic cleavage at the 3'-end of the SSU-rRNA from an originally tricistronic rRNA transcript that contained the Small Subunit (SSU) rRNA, the 5.8S rRNA, and the Large Subunit (LSU) rRNA in that order from 5' to 3' along the primary transcript, to produce the mature end of the SSU-rRNA.
Identifier: GO:0000461
Parent terms: is a endonucleolytic cleavage of tricistronic rRNA transcript (SSU-rRNA, 5.8S rRNA, LSU-rRNA); is a rRNA 3'-end processing; part of maturation of SSU-rRNA from tricistronic rRNA transcript (SSU-rRNA, 5.8S rRNA, LSU-rRNA)
Aspect: biological process
Evidence codes: IBA biological aspect of ancestor

Genes annotated directly (1):
- Rps21 (ribosomal protein S21): involved in, IBA
